# homoserine O-acetyltransferase activity

Organism: Saccharomyces cerevisiae S288C
Source: Gene Ontology annotations
Aspect: molecular function
Evidence codes: IBA biological aspect of ancestor; IDA direct assay; IEA electronic annotation; IMP mutant phenotype; ISS sequence or structural similarity; RCA reviewed computational analysis

Catalysis of the reaction: L-homoserine + acetyl-CoA = O-acetyl-L-homoserine + CoA.

Genes annotated directly (1):
- MET2 (homoserine O-acetyltransferase): enables, IDA PMID:3301801; IMP PMID:3301801; IEA; ISS; 5 more

Identifier: GO:0004414
Parent terms: is a O-acetyltransferase activity
